Set: hepatic duct
Species: Danio rerio
Database: FishEnrichr library Phenotype GeneRIF Predicted zscore
Set type: genes predicted for the term from their co-expression with genes already linked to it

Genes (101):
esco2, sox2, igf2bp1, hes3, dvl2, her1, cdk2, lft1, foxi1, pard6gb, gpc4, snai1a, arf5, actl6a, sall4, slc17a8, gsc, wnt5b, dkc1, cdkn1ca, sfrp1a, vangl2, ybx1, lfng, fgfr1a,
racgap1, stm, ajuba, sae1, rarab, smad5, sox11b, pnn, gspt1l, ssrp1a, yap1, tdgf1, cdc6, dpy30, hcfc1a, vox, tmc2a, elavl1a, otol1a, akap12b, fzd7a, hspb1, rac1a, fgf8a, ttk,
bmp2b, lft2, tbx16, ezh2, cdt1, snw1, selenoh, rbmx, smarcc1a, chd7, gar1, crabp2b, ruvbl2, dld, smo, fzd7b, bms1, ddx39ab, id1, ryk, ccnd1, cyp26a1, ctcf, atp2b1a, pcsk5a,
s100s, ror2, alcamb, etv4, foxa3, nog1, dkk1b, arf1, nucleolin, prim1, vrtn, snu13b, tp53, rbm24a, smarca4a, rad21a, pou5f3, ruvbl1, fgf3, ncaph, efnb2b, fbl, apela, metap2b, panx1a,
slc43a1a
